RRP15 (Homo sapiens): relations recorded in curated interaction databases

RRP15 interacts with ACTC1 (BioGRID) [PMID 30890647]; ANLN (BioGRID) [PMID 31586073]; APEX1 (BioGRID) [PMID 34079125]; APP (BioGRID) [PMID 21832049]; ARHGAP29 (BioGRID) [PMID 35831314]; AURKAIP1 (IntAct/BioGRID) [PMID 29568061]; BASP1 (BioGRID) [PMID 35831314]; BIRC3 (BioGRID) [PMID 30948266]; C1QBP (BioGRID) [PMID 32877691]; CAVIN2 (BioGRID) [PMID 35831314]; CDK9 (BioGRID) [PMID 26209609]; CHCHD1 (BioGRID) [PMID 32877691]; CHMP4C (BioGRID) [PMID 31586073]; CIT (BioGRID) [PMID 31586073]; CLN8 (BioGRID) [PMID 23142642]; COPS5 (IntAct/BioGRID) [PMID 21145461]; CSNK2A1 (BioGRID) [PMID 35271311]; CSNK2A2 (BioGRID) [PMID 35831314]; CSNK2B (BioGRID) [PMID 35271311]; CUL3 (IntAct/BioGRID) [PMID 21145461]; CUL7 (BioGRID) [PMID 24711643]; DDRGK1 (BioGRID) [PMID 32807901]; DDX18 (BioGRID) [PMID 26344197]; DDX23 (BioGRID) [PMID 34079125]; DDX27 (BioGRID) [PMID 26344197].
RRP15 interacts with DDX54 (BioGRID) [PMID 26344197]; DGCR8 (BioGRID) [PMID 33961781]; DHX40 (BioGRID) [PMID 34079125]; DNAJC9 (BioGRID) [PMID 33957083]; DOT1L (BioGRID) [PMID 35850772]; DRG1 (BioGRID) [PMID 35271311]; E2F4 (BioGRID) [PMID 35253629]; EIF2AK2 (IntAct/BioGRID) [PMID 32707033]; EIF6 (IntAct/BioGRID) [PMID 17353931]; ESR1 (IntAct/BioGRID) [PMID 31527615]; ESR2 (BioGRID) [PMID 29509190]; EWSR1 (BioGRID) [PMID 24999758]; EXOSC10 (BioGRID) [PMID 29395067]; FAM133B (BioGRID) [PMID 35831314]; FBL (BioGRID) [PMID 34079125]; FGFBP1 (BioGRID) [PMID 33961781]; FOXA1 (BioGRID) [PMID 27926873]; GRSF1 (BioGRID) [PMID 32877691]; H1-1 (BioGRID) [PMID 33961781]; H1-4 (BioGRID) [PMID 33961781]; H2BC10 (BioGRID) [PMID 34079125]; H2BC4 (BioGRID) [PMID 34079125]; H2BC6 (BioGRID) [PMID 34079125]; H2BC7 (BioGRID) [PMID 34079125]; H2BC8 (BioGRID) [PMID 34079125].
RRP15 interacts with H3-3A (BioGRID) [PMID 36089195]; H3-3B (BioGRID) [PMID 36089195]; H3C1 (BioGRID) [PMID 36089195]; H3C10 (BioGRID) [PMID 36089195]; H3C11 (BioGRID) [PMID 36089195]; H3C12 (BioGRID) [PMID 36089195]; H3C2 (BioGRID) [PMID 36089195]; H3C3 (BioGRID) [PMID 36089195]; H3C4 (BioGRID) [PMID 36089195]; H3C6 (BioGRID) [PMID 36089195]; H3C7 (BioGRID) [PMID 36089195]; H3C8 (BioGRID) [PMID 36089195]; H4C1 (BioGRID) [PMID 30804502]; H4C11 (BioGRID) [PMID 30804502]; H4C12 (BioGRID) [PMID 30804502]; H4C13 (BioGRID) [PMID 30804502]; H4C14 (BioGRID) [PMID 30804502]; H4C15 (BioGRID) [PMID 30804502]; H4C16 (BioGRID) [PMID 30804502]; H4C2 (BioGRID) [PMID 30804502]; H4C3 (BioGRID) [PMID 30804502]; H4C4 (BioGRID) [PMID 30804502]; H4C5 (BioGRID) [PMID 30804502]; H4C6 (BioGRID) [PMID 30804502]; H4C8 (BioGRID) [PMID 30804502].
RRP15 interacts with H4C9 (BioGRID) [PMID 30804502]; HDLBP (BioGRID) [PMID 36244648]; HEXIM1 (BioGRID) [PMID 29845934]; HNRNPU (IntAct/BioGRID) [PMID 26496610]; HTATSF1 (BioGRID) [PMID 35831314]; IFI16 (IntAct/BioGRID) [PMID 25665578, 31665637]; JUN (IntAct) [PMID 25609649]; KIF23 (BioGRID) [PMID 31586073]; KLF12 (IntAct/BioGRID) [PMID 35140242]; KRR1 (BioGRID) [PMID 33961781]; LARP7 (BioGRID) [PMID 26725010]; LIN28A (IntAct/BioGRID) [PMID 33961781, 34816099]; LYAR (BioGRID) [PMID 33961781]; LYN (BioGRID) [PMID 34079125]; MAFB (BioGRID) [PMID 31822558]; MAGEB2 (BioGRID) [PMID 33961781]; MAP1B (BioGRID) [PMID 35831314]; MAPRE1 (BioGRID) [PMID 35271311]; MEN1 (BioGRID) [PMID 35850772]; MKI67 (IntAct/BioGRID) [PMID 26949251]; MNDA (IntAct/BioGRID) [PMID 25665578]; MRTO4 (BioGRID) [PMID 26344197]; MYBBP1A (BioGRID) [PMID 33961781]; MYC (BioGRID) [PMID 29467282, 35013218, 36424410]; MYCN (BioGRID) [PMID 35013218].
RRP15 interacts with NIFK (BioGRID) [PMID 26344197, 34079125]; NLE1 (BioGRID) [PMID 37689310]; NOP56 (IntAct/BioGRID) [PMID 26496610, 34079125]; NOPCHAP1 (BioGRID) [PMID 35831314]; NPM1 (BioGRID) [PMID 33961781, 35271311]; NPM3 (BioGRID) [PMID 33961781]; NR2C2 (BioGRID) [PMID 30463901]; NUP43 (BioGRID) [PMID 37689310]; OASL (IntAct/BioGRID) [PMID 30833792]; OBSL1 (BioGRID) [PMID 24711643]; PAK1IP1 (BioGRID) [PMID 26344197]; PARP1 (BioGRID) [PMID 34079125]; PCBP1 (BioGRID) [PMID 27684187]; PLEKHA4 (BioGRID) [PMID 31091453]; POLR1E (BioGRID) [PMID 34079125]; POLR1G (BioGRID) [PMID 34079125]; PPAN (IntAct/BioGRID) [PMID 28514442, 33961781]; PPP1CC (BioGRID) [PMID 30344098]; PRC1 (BioGRID) [PMID 31586073]; PRKRA (BioGRID) [PMID 33961781]; PTPN6 (IntAct/BioGRID) [PMID 31980649]; RAF1 (BioGRID) [PMID 36244648]; RARA (BioGRID) [PMID 33961781, 35271311]; RBM28 (BioGRID) [PMID 26344197]; RBM4B (BioGRID) [PMID 33961781].
RRP15 interacts with RIOK1 (BioGRID) [PMID 21081503]; RNF113A (BioGRID) [PMID 35819319]; RPF2 (BioGRID) [PMID 26344197]; RPL10 (IntAct/BioGRID) [PMID 26496610, 33961781]; RPL11 (BioGRID) [PMID 33961781]; RPL13 (BioGRID) [PMID 33961781]; RPL14 (BioGRID) [PMID 33961781]; RPL28 (BioGRID) [PMID 33961781]; RPL3 (BioGRID) [PMID 33961781]; RPL30 (BioGRID) [PMID 33961781]; RPL31 (BioGRID) [PMID 34079125]; RPL36 (BioGRID) [PMID 33961781]; RPL4 (BioGRID) [PMID 33961781]; RPL5 (BioGRID) [PMID 35271311]; RPL7A (BioGRID) [PMID 33961781]; RPLP0 (BioGRID) [PMID 33961781]; RPS10 (BioGRID) [PMID 33961781]; RPS19 (BioGRID) [PMID 33961781]; RPS24 (BioGRID) [PMID 34079125]; RPS6 (IntAct/BioGRID) [PMID 29568061, 34079125]; RPS9 (BioGRID) [PMID 33961781]; RRP1B (IntAct) [PMID 20926688]; RRS1 (BioGRID) [PMID 26344197]; RSF1 (BioGRID) [PMID 35831314]; SART3 (IntAct/BioGRID) [PMID 19615732].
RRP15 interacts with SGTB (IntAct/BioGRID) [PMID 26496610]; SMURF1 (BioGRID) [PMID 34662580]; SNRNP70 (BioGRID) [PMID 29802200]; SOX2 (IntAct/BioGRID) [PMID 35140242]; SRPK1 (IntAct/BioGRID) [PMID 32707033]; SRPK2 (IntAct/BioGRID) [PMID 32707033]; SRPK3 (IntAct/BioGRID) [PMID 23602568, 32707033]; SRSF1 (BioGRID) [PMID 33961781]; SRSF4 (BioGRID) [PMID 33961781]; SURF6 (BioGRID) [PMID 33961781]; SYK (IntAct/BioGRID) [PMID 32707033]; SYNCRIP (IntAct/BioGRID) [PMID 26496610]; TAF1D (IntAct/BioGRID) [PMID 19615732]; THRAP3 (BioGRID) [PMID 35831314]; TLX2 (IntAct/BioGRID) [PMID 35140242]; TLX3 (IntAct/BioGRID) [PMID 35140242]; USP14 (BioGRID) [PMID 30425250]; USP2 (IntAct/BioGRID) [PMID 19615732]; UTP11 (BioGRID) [PMID 26344197]; WDR46 (BioGRID) [PMID 28514442, 33961781]; XRCC6 (BioGRID) [PMID 30585729]; ZC3H10 (BioGRID) [PMID 33961781]; ZC3H18 (BioGRID) [PMID 29298432]; ZNF346 (BioGRID) [PMID 33961781]; ZRANB1 (BioGRID) [PMID 33853758, 35944360].